cardiomyopathy
Homo sapiens, Harmonizome dataset GAD Gene-Disease Associations

A group of diseases in which the dominant feature is the involvement of the CARDIAC MUSCLE itself. Cardiomyopathies are classified according to their predominant pathophysiological features (DILATED CARDIOMYOPATHY; HYPERTROPHIC CARDIOMYOPATHY; RESTRICTIVE CARDIOMYOPATHY) or their etiological/pathological factors (CARDIOMYOPATHY, ALCOHOLIC; ENDOCARDIAL FIBROELASTOSIS).. A disease of the heart muscle or myocardium proper. Cardiomyopathies may be classified as either primary or secondary, on the basis of etiology, or on the pathophysiology of the lesion: hypertrophic, dilated, or restrictive. (Experimental Factor Ontology, EFO_0000318)

Set type: disease
Association: gene-disease associations curated from genetic association studies
Measurement: genetic association by data aggregation from genome-wide association and other genetic association studies

Genes (32):
ACE, ACTC1, AGT, ANKH, CYP11B2, DMD, DSC2, DSG2, DSP, HFE, HLA-DQA1, HLA-DQB1, HLA-DRB1, JUP, LMNA, MICA, MICB, MYBPC3, MYH6, MYH7, MYL2, MYL3, NFATC4, NFKBIL1, NGF,
PKP2, PLN, SOD2, TCAP, TNNI3, TNNT2, TPM1
